seminal vesicle
Homo sapiens, Harmonizome dataset HPA Tissue Protein Expression Profiles

Either of a pair of glandular pouches that lie one on either side of the male reproductive tract and in the human male secrete a sugar- and protein-containing fluid into the ejaculatory duct. (BRENDA Tissue and Enzyme Source Ontology, BTO_0001234)

Set type: tissue
Association: protein-tissue associations by differential expression of protein across tissues
Measurement: protein expression by immunohistochemistry

High expression (1621):
FLG2, VSIG10, ZNF678, SMIM1, PPIAL4D, PPIAL4G, ZNF324B, PRTFDC1, APOBEC3G, FXYD6, CFAP107, ILDR1, MED10, IGSF10, METTL9, RASD2, ZFYVE28, NFRKB, ZNF275, LOC101928623, AARS1, ZNF557, GNAT2, CLPB, ZNF860,
FNDC3B, FIBP, NRCAM, NPHP3, ELOVL5, UQCRC2, GLB1, SIK2, TMEM115, PGRMC1, TOPAZ1, THAP10, FKBP2, METRNL, VWA1, RIPK4, MIR4321, NAGA, ABI3BP, FBXW10B, CTSF, LINC03042, VAMP4, WNT8B, RANBP6,
USP21, INMT, EMB, SNPH, SORD, SGTA, PPP1R1C, NUBP2, ANO1, NUAK1, RPLP1, NNT, RAB44, SLMAP, OAT, PLP1, SCD5, BRAF, LRRC56, SLC39A2, QPCT, ISYNA1, CRTAC1, MARCHF6, SLC38A1,
GAS6, SIX5, CHD2, OGT, RNASE11, RNASE12, B4GALT6, VASH1, PGBD1, SPIN2A, SPIN1, ANXA9, UTP23, GNAI1, NDUFB8, SLC43A1, WWOX, SAMD4B, GPRC5B, STX3, ZBED8, ZSCAN32, DNAJA1, LMAN1, COQ5,
RALBP1, GGT7, CYB5R2, MAP3K12, TICAM2, TMED7-TICAM2, KIAA1586, SEMG1, RIN1, LPCAT2, GPM6B, SLC10A1, ACOT4, EYS, TRPC4AP, HS6ST1, ATP6V1G3, EIF1B, EIF1, SLC22A8, SNX31, GPD1, LRRC59, TARS1, PIM1,
TFB1M, IFIT5, RNASE9, KCND3, SFXN1, NOXRED1, STRA13, LRRN4, MOB4, GLB1L2, RNPEP, PLS3, HAUS7, CYB5R4, P2RY14, DYNLT2, GPR143, WAC, FAM3B, HTT, PLA2G4A, ELF4, RBMS3, LURAP1, DGAT2,
BOLA3, DUSP23, TRARG1, FUT8, SPINK2, ABCG5, NPL, GABRG3, HAPLN4, DACT3, DIAPH3, ADAM10, KCNA2, GABRA2, MAN2A2, R3HDM2, SSR4, P2RX1, CEP152, INTS13, RNASE10, LIMK2, SPDYE4, SEC61B, KLHL13,
KLHL9, PIP, HINT1, THEMIS2, PYCR2, RTL6, TWF1, STXBP2, RAB17, SPDYE6, SPDYE1, SPDYE3, URB2, ENPP3, POFUT3, TLCD1, LINC02915, IRX2, IQCB1, EPHA7, TPST2, PDHB, RETSAT, SASH3, CEP55,
IFIT3, SEMG2, RPP14, OR9K2, IL17RB, APOLD1, NDUFAF7, IL10, TAS2R38, OOSP1, ZDHHC17, CABLES2, AUH, LGALS3BP, UAP1, MUC6, ANKRD37, INSM2, IFT56, ASCC1, ZSWIM1, OR2AE1, OXR1, TMEM128, BST2,
CSNK1G3, SUCNR1, SLC4A5, SLC25A13, GGA3, GPR84, CERK, ULK2, MRPL18, TSC2, ALMS1, ITGAV, SLIT1, NDST2, PCED1B, FEZ1, NOX5, ANK3, ADCY3, AR, AGTRAP, YTHDC2, HM13, N4BP2L1, SLC39A10,
CEND1, AOX1, ARFGAP3, NDRG2, INTU, GOT2, ANO9, SLCO2A1, TUBGCP4, KREMEN2, SIGLEC14, SGMS2, TRIM64C, TRIM64B, C7, HYAL1, COMMD3-BMI1, CD38, GLA, SMPDL3B, RIPPLY3, C21orf58, OPALIN, EPGN, MIMS1,
NID1, ENAM, SLC2A10, MSTN, LOC101927562, SLC22A4, ASB4, TBC1D9, TGM3, NCAPG, ALG2, LARGE2, AFAP1L2, CLEC3A, PDGFD, TMEM213, CYREN, MPEG1, ST13, ADGRB3, HCAR3, HCAR2, DPH2, PCSK1, ETNK1,
IFT54, DYRK4, CALU, PP2D1, EXO5, ZNF485, F11R, FANCI, CMC1, PTGS2, AOAH, PPAN, KCNK16, FLACC1, ATOX1, EIF2AK3, ELK3, ING1, GCNT7, TMF1, MAPKAPK2, NRG4, PALM3, CHST3, FOXO1,
ALPL, SANBR, TMSB4X, OR13D1, AIF1L, SIMC1, PDLIM3, NEK10, LVRN, VBP1, TRPM1, ITIH6, DUSP29, EID2B, BEX3, DOCK9, CPNE8, FDXR, SUCO, TMEM38A, TAPT1, ZNF566, SYNDIG1L, TMEM18, GPR22,
LRRC4B, ABCG2, CRYL1, PTGES, LOC101060817, IQGAP2, SLC39A4, CRIP2, F7, KLHL2, FMR1, MRGPRF, BTN1A1, EPHB4, NKAIN4, NXNL2, SYT10, CRKL, SPG21, WRNIP1, RBM41, SYT2, MAGEB16, PYROXD2, NAAA,
GABRB1, HPN, DIP2C, NXPE3, SEMA6D, MDK, SPATA2, MYH13, GRIPAP1, FADD, TOP3A, GPATCH4, SGPP1, ELL2, SLC31A2, LAMC3, ATP6V1G1, TSGA13, ACADSB, ZBTB16, CENPM, PCK1, NUDCD2, TESMIN, DDX28,
SCG5, CDC14B, LRRC31, MOAP1, EDIL3, MYO9B, COX4I1, ST6GALNAC4, CLDND2, PARK7, CHCHD1, ZNF185, ZC3H6, RAD51AP2, CLEC2D, XKR6, OR2AK2, CASP3, CD1D, ZC3H12B, MED31, LARS1, TNFRSF13B, MRPS33, AMIGO3,
REV1, CFTR, EMX2, IDH1, PRLH, CPNE5, SLC7A3, CYP27A1, ZNF396, RASL11B, GPR82, CLDN1, MANBA, ABCC12, GRAP, GMPR2, LRRIQ1, HTR5A, CTXN2, DERL1, CYP46A1, MTMR4, DOCK7, TRPM5, SLC9A5,
SEL1L3, CEP85, PTCD3, LMBRD2, ADCY7, L1TD1, MRPL21, NXPE4, HES3, NRG1, TRAF4, DPP4, TPBG, NDUFB3, EID2, AKIRIN1, METTL5, IGFL3, SSH1, IGF1, MMP23B, DDRGK1, GLYATL3, CNTLN, IZUMO2,
S100A11, FH, SOWAHA, PUS3, GOLPH3, SECTM1, TMEM212, USP14, ZNF287, GYG2, ZDHHC6, RFESD, DBI, USP53, ZCCHC17, TRAIP, SOS2, AZU1, PROSER3, PRR11, PXN, NAPEPLD, ZNF205, PRPF40A, KDM5A,
ECHDC3, SUMF2, ARMH1, NUCB2, FBXO10, INHBA, FRMD4B, IGSF8, ALDH7A1, SNX17, PIGK, HHAT, FAM174A, ANGPTL1, ATP6V1B1, CADM1, TMEM245, ANKFN1, HOXA1, OPRK1, MAPK8IP1, BTN3A1, CBARP, DNAJC1, CD19,
UBE2QL1, TSPAN2, SLC25A6, SLC25A5, SLC25A4, IL20RA, CIDEB, NAV3, SLX9, COPB1, ZP4, PSEN1, EXOSC8, CHRNA7, ACSL6, DDB1, RNF170, RPS6KB2, TEX15, IKBIP, STK35, STON1, STON1-GTF2A1L, ZFP36, COL13A1,
MPV17L, RXFP1, PLA2G2D, EXTL1, TLE3, KCTD14, ADGRL1, CTSW, PRELID1, FAM131B, SPEG, MDFI, PPDPF, SLC26A3, PKN1, PGK2, ERP44, TMC4, SRC, DDX21, STRIP2, ADCY5, GLB1L3, NRK, TPCN2,
PKIA, ANXA3, LHFPL2, TIMM9, NPC2, CMC4, GAA, TMC1, KLHL26, ADAMTS15, LRTM2, OR8D1, KRT17, SNX9, HMGCL, ASTE1, ABHD11, RPN2, GNAZ, RBM20, AIFM1, ABCA3, CEACAM19, CHIC2, CHIC1,
TMEM120B, ASB5, SNX1, OPLAH, B3GALT4, TMED10, DHH, NOTUM, ADGRE3, TBC1D15, HYLS1, FMC1, TMEM47, ASAH1, IGSF6, DNAJC21, SAMD12, CHRDL2, AAR2, ASMTL, LYSMD2, GALNT14, UGCG, OR10X1, COL19A1,
CDK5RAP3, CLCN3, UBE2D4, UBE2D2, UBE2D3, UBE2D1, JAK2, TMEM140, CCDC149, CFAP221, C10orf71, PRRT2, HYOU1, GRHPR, CAPS2, MYO1E, PCCA, KBTBD7, GABRR2, IL40, DGAT2L6, IL25, ABCC3, ST3GAL1, KCNN3,
AK2, NHP2, NR2C2, ZDHHC18, ZDHHC7, PRICKLE2, GDI1, GSTM3, GMPPB, EFCAB14, GRTP1, SLC7A6OS, DCDC2, PLSCR5, CCDC15, ABHD1, PCDHA8, HSPA1A, DUSP5, PEX13, INPP5A, TULP2, GUCA1B, STX17, SMARCAL1,
KHDC4, NHERF1, GATA2, HK1, CAPN15, OARD1, FKBP7, CCPG1, FHL5, C22orf23, FKBP11, GLS, NOSTRIN, WASL, HSPA1B, ZFPL1, CLDN5, CRTC1, TENT5C, RASGEF1B, GPBAR1, ZNF90, DMRTA1, DYRK1B, MAPT,
SLC25A23, ARSA, SH3GLB2, PNPLA1, PTPRF, DIAPH1, NDUFA1, TMX1, MPND, ARMH4, TIMM10B, IL10RB, TMPRSS15, CD46, PGM2, EPRS1, C10orf90, KCNJ16, DLGAP1, HIGD2A, ICOS, MAB21L4, MCIDAS, MRPL22, SNUPN,
SLITRK4, MRO, MYO5A, ZNF691, ZIC1, GPR19, TMEM44, ZNF71, NUFIP2, BSND, FKBP9, AEBP1, FOXC1, ATP6V1C2, LTB, MAN1A2, WFDC2, PRICKLE3, TIMMDC1, RNF121, SCGB1D4, SAMD3, PCBD1, MMP26, DMAC2,
FRMD7, MMUT, ARMCX5, KRT9, BOLA1, COMMD3, M1AP, SPICE1, KLHL31, DPYSL4, EML2, PXDC1, GOSR1, ASS1, APRT, LINGO3, CHCHD7, TFB2M, NEU1, HIKESHI, ZNF778, STAP1, B4GALNT3, ACSF2, TENM3,
SYT11, ST3GAL3, SPNS1, PLXDC2, FLJ20712, CREBZF, RNF207, GATD1, CCNI, AREG, ZC3H15, TOR1AIP2, OSBP, KRT7, FMC1-LUC7L2, FCRLA, PDE9A, PRKCSH, LOC100129603, HHIP, CDKN1A, TXNDC2, VTCN1, TENT5D, ASB2,
TSPAN6, CCT4, SNX21, CEP350, JADE3, ATP8A2, CFAP65, EIF4G1, BBS1, PXDN, GHDC, FEM1C, CCDC124, ZCCHC2, TACSTD2, LRRC75B, C5orf52, BIRC3, RGS16, CAPN2, KCNQ3, IFI44, MYO6, MXD4, CTAG1A,
RASSF4, GDI2, NDUFAF2, SEPTIN9, ZNF532, APBB1, KYAT3, APOBEC3C, EDNRB, CLPP, ZBTB5, STX12, TTC12, SLC52A1, DHFR, TMEM150A, AFF2, PRR15L, OGA, SPATA6, RSPO1, CNIH2, CD164L2, TEKT4, PLLP,
KRT83, CARD11, CSF3, ANGEL2, SNX19, CASP10, GRIN2D, LTA4H, RRP36, B3GNT5, SULT4A1, TBX18, ZCWPW2, ANKS1A, MAU2, ARID1B, C15orf32, PLGRKT, LAGE3, C4BPB, TTC17, MRPL47, ZGPAT, TM2D3, CAVIN2,
NFKBIL1, FAM229A, COA6, TMC7, FAM216A, PPM1E, PGAM1, PGAM4, IZUMO3, CTNNA1, PAFAH1B3, SLC35B3, GRB10, GSTM1, HPF1, ITGA6, MAGEB17, UQCRH, MVK, TM9SF2, HRNR, CA2, CFAP20, CHMP2B, CTSA,
FGD1, ATP7A, PROCA1, MIF, MRPL30, LMCD1, YOD1, CTAGE1, IL4R, ZNF827, IARS2, KCNJ13, CATSPERG, ALCAM, HINT2, ARPC1A, PRSS37, VAV1, APLNR, MRPL10, VIM, ZNF12, PCNA, DCAF17, PNPLA3,
SPZ1, SLC20A1, SLCO4C1, CPT1C, RNF113A, COG1, BTBD8, NDUFA8, LOC399716, CNIH1, DOK7, SRM, BPNT2, DHRSX, TMEM86A, ALKBH4, CDH3, CXCL12, ACAD9, SLC25A25, ZNF445, RGS19, MIEF1, WDTC1, EIF4EBP2,
NCBP1, DNAH8, TMEM184B, TAC1, LHFPL4, ATP9A, CTDP1, NDUFAF3, DHODH, THAP9, NDUFV2, SLC15A3, CIP2A, ZNF7, LZIC, MEX3C, PPAT, SENP8, TMBIM6, CNTNAP3, ZNF454, SLC39A14, IL22RA2, ENAH, SRPK1,
RASA2, ZBTB45, MAT2A, SUPT4H1, ATP11AUN, TNPO2, SPATA2L, PTDSS1, DAAM1, CCDC28B, LINC02907, MRPL49, ZNF816, LDHAL6A, ADPRH, ERC1, CCT6A, AQP8, MAP3K7, RTCA, CTSV, RRP7A, L3MBTL2, SSC4D, ARHGEF11,
PRDM2, TGFBR3, LINC02693, SFRP5, ETF1, SCNN1B, SETD7, DSCAML1, ZNF34, DHFR2, KCNH3, DYNC1I1, PRODH, HSD17B6, TULP3, MMP14, PODXL, PGGT1B, VWA2, DTNB, ZNF318, PLCD1, CRISPLD2, NGFR, LOC102723788,
GFI1B, UST, NOMO3, TMBIM1, CNOT12, MATCAP1, ZNF596, BTBD1, EPCAM, PTPRT, MTARC2, OR1L3, UBA1, IL7, WDR75, LAD1, CANT1, KRT5, DNAJC13, C2orf76, ANKHD1-EIF4EBP3, ANKHD1, FHIP2B, FAS, B4GALT2,
MTHFD1, CCDC47, HLX, SPIN4, RC3H2, NHLRC3, ATP1A1, UBR7, BDH1, TUBA1B, RPL12, STAMBP, AGR2, UBXN6, TRMT11, KCNA5, FAM3D, FXN, NEDD4L, C16orf54, NCKAP5, KRT24, PPL, SIAE, DAND5,
TRMT10A, IARS1, SRR, IL17RC, HOMEZ, OR5T1, LMAN2, MPP1, NDUFA2, FAM107B, ZNF341, SLC9A1, IGF1R, AGA, REEP4, ZNF627, ALG1, ATP5F1B, TRPV2, CBX6, GNA15, ADIRF, SNX10, MT-ND1, MFNG,
FRMD1, BCL7A, CTNNA3, CAND1.11, LINC01555, MAPK15, BARD1, GPR132, AMDHD1, POU2AF1, TADA2B, AANAT, ADM, CAPZA3, SGK2, CFC1, EFNB2, PES1, SPAG16, VMA22, ARHGEF17, RNF149, PLEKHG4B, DMRT1, WDR54,
YIF1B, SREK1IP1, BLTP1, KCTD7, ERP29, DHX36, ESS2, FKBP3, ARMCX2, SRCAP, LINC00923, DACT1, GLT8D2, MIR9-1HG, PLEKHD1, OR4X2, NCR2, AGK, SLC39A3, PRADC1, CDK16, UQCC3, POM121L2, SULT2A1, PDCL2,
SYAP1, FHL2, PDZD4, ARL8A, MCTP1, OR10Q1, TRIM58, CGN, ASIC2, TENM1, LCORL, PTK7, POU6F2, CDH23, CDRT4, GPR31, NUBPL, PAX4, MYDGF, ADAM8, AGPS, SCG3, TSPYL5, RDH13, SLFN5,
TSR2, PRKCD, COBLL1, FRS2, EIF5, ARHGAP22, SLFN11, FJX1, SSR3, PAOX, TSEN54, HYI, ZNF667, PROSER2, COX6A1, NDUFV3, QRSL1, STK11IP, DIRAS1, U2SURP, GLRA2, DRC11, OXCT1, SLC4A1AP, SLC13A2,
PDPR, PDIA3, CHMP7, FAM193A, OSTN, TIMM8A, NXF5, MS4A6A, TRIM44, FZD10, FADS6, FAM43A, CYCS, ADAT1, IQSEC2, CHMP5, CCDC87, ATP13A2, CHODL, THRSP, SLC66A1LP, TIGD6, ZFAND1, CLPSL2, KDSR,
RAB3GAP1, PCNX2, ATP5PO, TRPV6, KIAA0753, SYT4, MYO1D, CDIPT, POC1B, HID1, PLEKHA3, AQP11, HEBP1, ZIK1, KCNH6, ANKS4B, MGAT5B, LZTS1, UNC13C, OR11H2, OR11H1, DDOST, ZHX3, NIPSNAP1, TSKU,
POLR1D, PC, THBS1, PREB, ITPR1, RAB12, EBAG9, PKP4, TTC32, KRT8, ADAMTSL5, EIF5A, ANKS6, DUSP10, APOL5, DHRS7, CIAPIN1, ANKRD30B, ITGA2, KIAA1755, SDF2L1, SMPD2, TERB1, RHBDD2, MBOAT2,
TMEM131L, BBS9, SRRM3, SLPI, CLEC2A, IL17RD, HSPA8, UBA3, PCGF1, FUT6, FUT5, FUT3, MAP3K11, TMED2, NDUFA13, INKA1, PSKH2, TIGD3, TMED6, CNKSR3, RAB11FIP3, SLC35E4, SLC34A2, MRPS28, CELF3,
CRHBP, MBOAT7, NSUN6, PRDM6, P4HTM, NDUFA5, RITA1, TIMM44, DSCC1, SAYSD1, NUP43, PCNT, ELSPBP1, SIN3B, LONP1, FAM89B, CD300E, CTAGE6, ANXA5, DNA2, MYO1A, VIPAS39, LRRN3, PCSK5, SLC25A21,
CEP15, HCRT, RADX, AASS, LGMN, NCKAP5L, ALDH1B1, METAP2, COPA, ZNF33B, ZNF33A, CHCHD2, CREB3L2, ZNF324, PI4KA, C4orf36, SLN, MYO3B, U2AF2, ROCK2, PDCD1LG2, CFAP90, VMO1, ZNF530, UQCRQ,
NARS2, HSD17B8, EMSY, AKT2, RICTOR, MANSC1, ORAI3, P4HB, LYSMD4, DTNA, TGFBR1, COPB2, AFF3, SEC61G, LRRD1, OTOF, SDK2, PACS1, SLC11A2, PIPOX, FADS2, L3HYPDH, B4GALT3, PABPN1L, ZGRF1,
NAV2, HYPK, FRMPD2, ATXN2L, MGAM, AK7, TBC1D12, FDPS, KICS2, RSPH14, COX5A, CLIP1, BRWD3, APPL1, IKZF5, MPPE1, CRIP1, B3GNT3, RNF222, CTAGE15, NDUFS4, CES5A, CD163L1, GCNT2, PHF3,
MARS1, CHCHD10, ALDH6A1, CERS4, AKAP8L, NFIB, DMTF1, TM9SF4, FXYD7, ALOX15, PLPPR4, ATP1A2, SNHG28, CFD, LRP5, IL17RA, MME, EPYC, OAZ2, TASP1, STKLD1, NSUN5, APPL2, TMEM165, UTP18,
TAF1D, DDIAS, PARP8, RAB30, VDAC2, SPCS1, GNG12, FBXO33, CD59, ILRUN, KPNA7, TCF25, CYB561, PLD4, ANKRD34C, NCK1, TPP1, ATXN7L1, GPR3, ACAT1, TRIM68, GTPBP4, TMPRSS3, HDDC3, PTGS1,
DMAC2L, ANKRD39, KIAA1191, ADGRF4, EIF2S2, CLEC12A, CRH, TRIP4, SLC2A7, ANO10, TPD52L1, TEX261, KHDRBS3, MX2, S100A1, HSPE1-MOB4, DEDD2, CSRNP2, FIS1, OXSM, GGACT, SLC25A20, GABBR1, MFSD2A, SACK1G,
LIPT2, CHCHD6, WDR72, DDO, IL1R1, C21orf140, GARIN5A, SCAMP4, FYB2, RPL38, TDRD9, MAGI1, UNC93A, ASXL3, PWP2, THEM6, RANBP2, CBR3, PLEKHH3, ITGA11, PEX14, SLC26A6, ATP5PD, HOXA5, AFG2B,
SPRYD7, ACOT6, PRIMA1, MGC34800, SLC16A10, DMAC1, ERGIC1, FFAR4, RFPL4AL1, RFPL4A, ABCD3, RNGTT, PHF13, GTF2H3, LCN8, KLHDC8A, FAM177A1, CAPNS1, CYSLTR2, YAP1, GNAO1, SSR1, STX5, SNORD21, PROM1,
VSIG8, TRIM38, ABCG1, MOCS3, NAXD, RPL15, SERGEF, PLEKHM2, ATP6AP1, DNAAF1, CDAN1, IRX6, LRRC28, NELL2, SGSM3, SLC6A13, PPM1K, PSMD2, HDLBP, NUP58, HSPA13, CARMIL2, C17orf75, CCDC17, PRRC1,
SLC44A3, HNRNPLL, GM2A, LRRC14B, TDRD5, SELENOT, TSTD1, POMGNT1, SUSD5, ITPRIP, VAV3, CDH26, SOWAHB, KCNRG, ZRANB3, KCNMA1, EEF1AKMT1, CNNM1, TOMM40L, MCU, ZNF354A, MED18, NIPA1, ZNF569, AOC1,
ERN2, PFN2, SLC30A1, RPL23, LIMA1, TRAPPC3, FIG4, FGFR1OP2, GGH, ATP5F1C, NKAIN1, CST9, HSD17B11, UTS2B, GDPD2, DST, PLA2G5, RIC8B, ENPP4, CPVL, CLDN7, UFM1, XPNPEP3, RTKN2, ZNF449,
TMEM171, DYM, CGNL1, ARL6IP4, LINC01620, OR4C3, TAFA3, ECRG4, SIRT3, NDUFAF1, CALM2, SYT9, XKRX, SPON2, GLIS1, PLD2, ABITRAM, ACOT11, PDGFB, CHML, CFAP47

Low expression (856):
ZNF711, TICAM1, LOC102725513, MGLL, AGMO, MMP24, RSF1, ABCB10, FXYD1, SRF, ROBO2, AK6, SYNE1, MAOB, LEKR1, SESN2, ZMYM4, RHOD, PSMD7, RHPN2, GPR176, NLRP2, LMTK2, WDR91, ZDBF2,
ZGLP1, SNORA57, CCSER1, LSMEM1, AGBL1, PTPN18, GEM, RSBN1L, RFK, BTN3A2, SPACA9, GINS4, TMEM39B, RIN2, MVD, CARHSP1, OR8U3, IL3RA, SYDE1, ADCY1, KCNF1, IGF2, ZNF25, SPECC1, TAF5,
LDB1, NUP210, CAMKK2, OR5T3, PPWD1, RRAD, IGFBP6, ROGDI, TET3, CRTC3, FOXJ2, TSLIG3C, HMGN3, NPS, NUP107, MLF1, PCOLCE2, CYB5D1, CATSPER2, ELP5, FOS, POLR2C, ITM2A, RAD17, CALHM1,
SMAD4, GLT6D1, UBE4B, GRIN1, AMZ2, ZNF251, SEL1L, RHBDF2, ACTL6A, UNC50, GOLIM4, NIT2, CC2D1B, CRADD, GNL3, RAE1, ID3, KAT5, SHROOM4, ERMP1, KLHL25, MNAT1, FAM135B, CAMSAP1, C11orf68,
HSPBP1, NEXN, YWHAH, INIP, NAA15, ZNHIT1, MAF, DNAJC17, ZNF665, CCDC178, NDUFB1, MEAF6, CCNYL1, CHD1, INPP4B, TGFB3, LRRN1, ERI3, TFRC, ATMIN, RGS10, TMEM229A, ZSWIM6, RNF113B, SLFN12L,
RBM19, NPLOC4, BTN2A1, UBE2I, PRDM14, CHRNB1, ZNF615, IFT20, HSPD1, LAMA4, CKMT1A, CKMT1B, DVL2, ZDHHC9, UPF3A, NCKIPSD, CSNK2A1, TMPRSS11B, XPO5, RARS2, AFF4, RNF141, LRATD2, ADGRL3, TEKT2,
SFXN5, STX2, ZPR1, FOXA3, ARHGEF38, HMGA1, CIC, C2orf66, ATIC, GTF2F2, AP1S1, PDGFA, GULP1, OTUD5, MPZL2, TPD52L3, RNF25, TNFSF4, CIMAP1D, ATXN3L, SLITRK5, TMEM161A, CNKSR2, ZBTB11, INPPL1,
USP29, FCRL3, CHST8, CEBPZ, THSD4, MBD3, POM121, NKPD1, YBX1, SLC16A4, KLF6, STXBP3, IRF2, DAPK1, PLEKHF2, MAP3K21, RETREG3, SLX4, FBRS, MRPS17, APBA2, RBM6, KLHDC1, SRARP, MOGAT1,
GAB3, GLRX2, UGT1A6, ZBTB4, CCDC184, SYT8, SNTA1, NEURL2, MVB12B, SLC41A1, ZNF837, ASTN2, RPTOR, NAA35, DRC12, LOC100506403, CLNS1A, ZNF770, PPM1F, PFKFB3, LINGO2, PRKACB, STAMBPL1, IFNAR1, PRMT1,
IPO8, LINC02897, PTGIS, EHBP1L1, SPANXB1, SPANXA1, SPANXD, SPANXC, RNF44, BBC3, CRYM, ATP2B4, NAA16, DDIT4L, FTL, RABL3, LRRTM3, ALDH3B1, LIN9, COQ10B, ARHGAP26, CCNP, LINC00254, PTF1A, P3H2,
AARSD1, DBX1, PJA1, LRRC46, POFUT4, LRRC2, SLC26A10P, MGA, PARP16, TYSND1, PSMG3, NAT1, C15orf40, CHRNB3, KLHDC3, NTRK3, TRIM33, DDX20, ATP10D, DPP9, LEUTX, PSMB9, PDLIM1, PLEKHA4, ZNF250,
ZBTB8B, ASB10, QNG1, TRADD, ELF2, NIFK, CD300A, ZDHHC15, PYHIN1, SLC29A2, ANP32E, KAAG1, ZNF227, RESF1, TRIR, AIDA, FOXP1, ZNF891, FMNL3, DMBX1, PRKX, MAK16, EIF2A, CORO2B, CDK2AP1,
ZNF598, CHEK2, DCLK3, P2RY10, CALN1, TPCN1, TMEM121, TBL3, GPLD1, MTERF1, TRAPPC13, WRN, MAP2K5, SHANK2, LLGL2, TBC1D31, CMPK1, SNX33, UBAP2, HMGA2, ATP8B1, RIMS1, LRBA, SLC6A9, PLA2G15,
ARL10, TRAF3IP3, SLC35E2A, PTGES2, ARID5A, FER, KCNMB1, SLC9A9, PITPNC1, CYB5R5, ANKRD50, WBP1L, SOAT2, SREBF2, PSMA5, NALCN, FAM227A, HRK, SPHKAP, CHLSN, FRZB, ANKUB1, NLE1, ZFP30, TTBK2,
GPX3, RPL4, IRAK4, GDNF, COMMD10, LPCAT1, OR2T11, CLSTN1, RALGAPA1, ARL6IP6, GDAP2, MAS1L, PPP2R5E, CLIP3, SNIP1, BEGAIN, FCRLB, NFKBIB, ZCCHC10, FAM24B, FAM24A, CABP1, TGIF1, ICA1, KDM2A,
GPR160, TOX, ADAM9, HUNK, SCP2D1-AS1, TRIM52, CRYGN, DAAM2, PREPL, PDE12, ZNF233, SFT2D2, FOXP4, GATA6, MXRA8, ABCC9, ZNF687, CFAP53, ST6GALNAC6, HEPACAM2, XKR4, RWDD4, ENOPH1, C1QTNF2, HIPK1,
CLPX, OTUD3, KIF9, TTC31, NLRX1, KIF17, ZNF546, GUCY1B1, RASGRP4, DUSP16, PTHLH, ASH2L, H4C16, ARL14, ATXN7, C9orf40, CDK19, BIK, SGCZ, CFAP52, TCHP, SNAPIN, GATA4, NPHS1, FAM180A,
KDM1B, SPMIP7, MPZL1, ZNF277, LARP1, MTPN, ESD, CRAMP1, SECISBP2L, MICAL1, PRMT2, ZBTB21, NRSN1, CLHC1, MCF2L, SIGLEC9, GARRE1, CLGN, SYK, AGBL4, CLASP1, DRAM1, USP7, SHROOM2, MPL,
IGF2R, KNSTRN, DEPDC1, GPR62, MTMR10, DNAJB9, SOBP, RNF126, TLN2, VSTM5, TIPARP, CDV3, GCK, PXK, NACC2, ANKRD6, DEPDC4, SKA2, POLR1F, PTCD2, RASEF, METTL27, RELA, KDM6A, TNK1,
CNTF, ACTL8, CETN3, CEP170B, GMNC, GIN1, SMN1, PPM1H, ANKRD7, TMEM108, PRTN3, ADO, SLC10A7, DDX10, BAG2, CCDC171, SF3B2, OGFOD3, RETREG2, IGSF11, MAFF, EIF4A3, RBM12B, SCARF2, PPP1R14D,
PAPOLG, SMCO2, IL24, SMCHD1, GJA10, EMC1, RP2, CCDC6, IQUB, MBLAC2, ASPHD1, CAPN12, CEP63, CDC25B, SH3BP4, SYTL2, APBA1, SACK1B, LINC01558, MAD2L1, CHAMP1, TP53I11, ZBTB48, AVEN, SOCS4,
MIRLET7BHG, DENND4B, EIF1AX, EIF1AY, COLGALT2, SPHK1, KYNU, FBXO27, GRIK3, ATP2B1, MTG2, CITED2, STK39, PTPN12, SAT2, KLHDC10, NRSN2, PI4K2B, ABL2, YWHAG, MSX2, F5, SURF2, NT5DC4, ABCB7,
KIF2A, MTMR1, KCNT2, IGFBP3, IL17RE, OSBPL8, RECQL4, CISH, GPC5, ENDOG, STYXL2, TET2, SLC1A4, EIF3L, ALB, LDLRAP1, MYBBP1A, PHLDA1, SUPT16H, CARMIL3, XBP1, PPP3R2, PPP3R1, SCN11A, ZNF572,
WDR5B, DCAF4L2, ATPAF2, LIX1, STAT4, LCOR, ICMT, CCDC71, NFKB2, TMTC3, CDR2L, MYEOV, NID2, NPAS2, STAT2, WRAP73, GSDMB, IL4I1, PLA2G2A, EFCAB12, KEAP1, CELF1, POLR1A, GUSB, TLE1,
KCTD17, SASS6, L3MBTL3, C7orf25, ARHGEF18, IL18RAP, VRK1, SPATA13, AKR1C3, TAF4B, RERG, C1orf216, WNK1, FUOM, SAP30, ZNF576, ATG12, RINT1, DCAF7, RARS1, TES, ITIH3, TUBB4B, NME8, CDIN1,
SIT1, TST, FURIN, GEMIN2, ACOT12, TRRAP, SERTAD4, PBDC1, CENPH, SCN3B, ACLY, DPY19L4, GJD2, MEIS3, GFRA2, SPIC, LOXHD1, PCYT1B, PSMD4, STAT3, ABHD13, MBD1, CAPN13, KANK2, C1orf174,
GTF3A, COMMD9, PAAF1, VPS53, CTXN1, FAM76A, MAPKAPK5, PTGDS, CDK12, RXRG, RNF145, CTBP2, AMBRA1, PLCL2, RAB41, ST7, FASTKD4, KRT37, LGI1, ZNF248, PRRG2, HLA-DPB1, ZNF750, ZNF783, METTL15,
DEFB118, PCOLCE, ZBTB2, PDRG1, SLC71A2, G6PC1, HSFX2, FAM167A, RECQL, CFAP141, CXCR1, ZUP1, NECAP2, PHTF2, P2RX3, AHRR, WDR19, SIGLEC7, LYG2, SOS1, DNAJC19, TMEM260, WDFY3, FBXL13, CTBP1,
H1-5, ZNF704, BCAR1, LYPD6B, NLRP14, HSCB, RIPK1, SLC39A6, TARBP1, FIRRM, ZBTB10, ENY2, PLCE1, SLC24A3, DNAJB1, ANKZF1, NDEL1, LSM14B, ESPNL, PCDH10, MROH7, SPATA6L, RNF175, GJB5, ADGRG3,
ASB8, ADPRM, USP42, TRMT1L, TRIM55, RAPGEF4, SMPD4, CILP2, ZC3H3, SEMA3F, FOSL2, PAPSS1, LOC102724615, MANEA, ANAPC11, DOK1, DEPTOR, TIGD4, ARHGAP10, CFAP92, ARHGAP1, TERF2IP, PM20D2, LOC100996919, PPTC7,
MOGAT3, C14orf119, MGC39545, KSR2, BACC1, MAGI3, REX1BD, VWC2, MED1, HOXA10, FAM13B, CPSF7, ZNF44, CCDC106, LUZP2, SLC45A4, TTLL7, TNFRSF14, CCDC70, HPGD, MRTO4, SPATS2, EVA1B, SLAMF9, TSPAN14,
SPATA17, SLC5A12, DGUOK, NOP2, SLC75A1, ARHGAP32, EIF3E, RRM1, SULF1, IMMP1L, PRPF4, ABCC10, DNAH1, BNIP2, NT5C2, BCAM, ZNF30, IMPACT, SLC20A2, CFL2, ZRSR2, MCUB, TRAPPC5, TEX2, SLCO5A1,
PPP2R2B, CACNB1, PHYKPL, FRMD3, AGBL2, CASP8, CCT7, ZFYVE27, ACKR3, KCND2, SPTBN4, MOSPD3, LILRA4, SAC3D1, STK38, GALC, NRROS, CD47, NOM1, PPP3CA, ZNF703, RIC8A, LDLRAD3, PEAR1, LTK,
ACAP3, RNF128, AZIN1, SLC25A17, SWAP70, MEN1, PPP6R1, ITSN1, CENPE, PLAU, KDM8, NKAIN2, TSHR, SHISAL2A, UNC13A, FAM161A, HAX1, UBAC2, ARHGAP39, SNRPD2, HIVEP2, PNMA2, KIAA0513, RALB, SLC9B1,
DBNDD1, VPREB3, CRIP3, DEFB125, NAT10, CD200
